Transcription factor: MIER2 (MIER family member 2)
Species: Homo sapiens
Database: TFLink, small- and large-scale evidence

Targets (3101):
GAL3ST1, TMEM242, STK17A, HAPLN1, ABITRAM, ZNF334, TMEM222, ANXA4, GNB1L, UMAD1, ARHGDIA, RAD9A, KPNA5, CRYBA2, ARRDC3, CD300LG, RAB27A, ATG16L1, EMID1, FKSG59, C17orf75, ELL3, GABBR2, SLC29A3, ZUP1,
GABRE, AAR2, ERMAP, INHBE, AGPS, LUC7L, PDGFC, IRF9, ZWINT, PPP1R9B, TOLLIP, WDR20, G2E3, ATP5PD, SRC, NFKBIL1, S100PBP, GFI1B, ETHE1, SSNA1, CTSD, TSSC4, ZNF438, SMAD7, SLC24A1,
NR0B2, CALM2, PPP1CC, POGK, ANAPC11, GPR158, CMTM3, RESP18, BRIX1, STAT1, MYC, SELENOH, APPL2, NCAPD2, HECTD4, WDFY1, SRP19, GEMIN7, CCDC97, PDK2, ZNF564, VWA5B2, NKAIN4, CHMP1B, RIMKLA,
TOR1AIP1, FBLL1, ST3GAL2, LAS1L, ELK4, SH3KBP1, AASDH, ACD, SLC22A16, ZKSCAN3, MEIS2, NSMF, PDZD9, MICB, ETS2, FSTL5, GGCX, HMGN3, RHBDD3, ZNF180, ANKRD2, WDR13, NR2F1, FAM8A1, UBA6,
TCERG1, C1QTNF1, MAP3K13, C5orf24, LPAR6, CCZ1B, MEX3D, GRWD1, ZNF569, CDC123, DSC2, CYGB, UBASH3B, SNX27, ABCC6, SCN1A, AHSG, MOV10L1, GLT8D2, FOSL2, CFAP54, ZZZ3, FKBP9, PGGT1B, RASSF1,
PGAP4, MAPK11, ELF3, MCM4, SLCO2A1, LMBR1, STEAP3, SS18L2, KRI1, ADGRA3, RGMB, NQO1, SERGEF, FAM237A, TIMM9, NQO2, PPP6R1, GOLT1B, ZNF878, SLC13A3, REV3L, RUNDC3A, DHFR, PIDD1, KCTD21,
FKBP7, CPSF4, RPS17, GCA, PPP2CB, TXNDC12, DSTYK, RGR, DEAF1, RASL11A, POT1, TCF12, CASP4, WDR24, CFAP52, KCTD14, PARG, PTPRK, PSEN2, TTLL11, GGA3, H2AZ1, NDUFAF3, SCFD1, FASTKD5,
LRIF1, IER3, STK25, LYSMD2, ZNF567, TMEM101, MTG2, CPB2, GMEB2, HNF1A, TEDC2, NYAP2, DLG5, MRPL30, ITCH, METAP1D, TCEANC2, ZAR1L, PPIL3, ARHGAP29, CEP164, C17orf100, CNTNAP5, B4GAT1, DNAJC25-GNG10,
CTSA, CYP46A1, SLX9, GPN3, SLC20A2, SCN4B, PRDX1, CHI3L2, NUS1, YWHAZ, MYO1B, MEMO1, PRIM2, MPG, P4HA1, EEF1AKMT4-ECE2, MARCHF8, SCNN1D, ERF, MEF2A, THADA, AGGF1, RICTOR, OAS3, NOL9,
DHX15, TES, PCSK2, ZSCAN9, LRP10, COQ9, UNC80, INTS7, SLC38A2, GMPS, TSNAX-DISC1, STYX, ABCC2, RPP21, MUL1, LRMDA, ACACA, GLRA1, LEMD3, IER3IP1, CNIH2, ATF1, FN1, PREP, CTDSP1,
SAMD3, CLK4, ARB2A, CDK5, CPLX3, CD68, ATXN2L, IGSF10, MSRB1, ATR, ARHGEF37, APOB, INSR, HNRNPF, SNX3, CHCHD4, RXRB, VSTM2L, RNF7, UCHL5, LHFPL4, DST, AP1G2, MRPL58, TNKS2,
ANKRD37, GLDC, NCKIPSD, BARHL1, CLEC16A, TECPR2, VRK2, ANKRD13C-DT, ASIC3, DNAJC25, ELMO1, PTCD3, C11orf65, GUCD1, RAMP1, USP3, AKIP1, BRPF1, CPE, OTOA, ARRB1, NARF, POLI, FBXO34, TCIRG1,
ATXN2, TOR1A, TTLL13, ZNF620, GFM1, ACACB, CCDC88A, WDR89, ETFA, ARHGAP22, TBC1D4, MCF2L, SMIM29, CRNKL1, FTL, SEMA4C, GDAP1L1, TBX6, CASP8, MTMR9, DNAAF3, ZNF326, MTF2, RPS15, SRSF4,
SEPTIN11, RASGRF2, GGACT, IKZF3, SIK2, RSRC1, USP34, ANKRD20A4P, FXN, EPM2AIP1, ELAC1, ATAD2, C2CD3, GRM2, UTRN, JAK1, CLIP1, PLEKHA8, TOX4, WDR74, ITGA3, ANXA2, TTLL4, BBC3, WDR59,
PRKN, TMEM129, RNF44, MCM2, CAPS2, USP54, NTAN1, ECH1, MRPL35, GRIFIN, ARL6IP5, KDM3A, UBE3D, CC2D1A, HES1, PPP6R3, BPTF, RGS3, RNASEH1, ST7, SRCIN1, MTFR1, SH2B1, SVBP, PLCXD2,
EMC3, PPP2R1B, EXTL3, SYF2, FTO, PPFIA2, FAHD1, CCDC43, PAQR4, TAS1R1, MTHFD2L, ABHD5, PEX5L, PDRG1, C2orf92, SNRPB2, COG6, MRPL16, ZFP30, SLX4IP, RTL10, HCN1, ENTPD2, ZFYVE27, MCTS1,
PKN2, ITFG1, RWDD1, ZFR, MASP1, SPATA20, VPS28, MKI67, ATP1A1, HSD17B7, PRDM10, CAPN7, RTKN, TRABD2A, SYT7, TMEM238, PRUNE2, ZNF593, OSBPL2, DPH3, FAM222A, SELENOP, TAF4, HYPK, RPL6,
MAZ, SLC38A11, KATNA1, USP7, TRIM4, ENTPD5, SEC61A2, ATG101, EPRS1, ACTN1, MXI1, HIRIP3, TRMT5, ZFP37, ZCRB1, SYNCRIP, CACNA2D4, MRPL1, SPON2, CYB5R3, XRCC5, SRRM2, TDRD10, MCCC2, HSPE1-MOB4,
STK40, PRRG2, TTC32, PIM1, FANK1, COX20, TRIM15, PDZD7, ZNF217, TMEM230, AQP7, ZNF528, SENP6, POM121L2, PANK1, SUMF1, ARIH1, NAPEPLD, IFT88, HMOX2, HUS1, ZNF503, HOXA13, RECQL, SUSD2,
DNMT3A, NDRG1, IPO4, DISP2, SCG5, NMBR, SH2D6, GLIPR1L1, CDK13, TMEM254, EXOC6B, NIF3L1, PIP4K2C, UBE4A, SLC17A6, MAPK8IP2, SEZ6L2, NPDC1, ZNF580, LRRC71, TRPM6, SUPT5H, SMIM26, PMS1, APBA1,
RABGGTB, NCOA4, GEMIN6, CD70, TMEM168, SMG6, ATPAF2, SOCS7, ZNF23, VPS52, EFTUD2, MAN1A1, ZNF419, FOXA2, PCBD2, TNFRSF21, PPIH, DCAF1, ZNF706, EPM2A, GLTPD2, SLC25A45, STXBP5L, NOL11, RHOB,
UBXN6, SCNN1G, RABGGTA, UBB, DDX39B, TMEM98, SHC2, TIMMDC1, RPS20, ACSL5, IFTAP, GALNT4, GPSM3, DECR1, POFUT3, WSB2, ZSCAN16, CTNND1, CPT1B, DYNC2LI1, EFHD1, PUS7L, ZNF76, USP42, DNAAF4,
SNX17, ZFAT, TNS3, TIMM10, MEA1, RPH3AL, MDH1, C19orf53, PRLR, CERS6, SPATA33, F5, TRAPPC9, ALKBH2, SEMA6A, ZNF286A, PYURF, FOXJ3, TUBA4A, CFL1, B3GALT6, PPP1R3E, ZCCHC2, CCNG2, PACRG,
REX1BD, EFNA3, ANAPC2, GOSR1, ALAS1, POU2F2, WDR90, MAFA, TGFBR2, DEDD2, VEGFA, LONP1, EXOSC4, SELL, CABLES2, TTC17, ZNF862, AGT, TRIM9, ADCY7, TMEM250, GSE1, DHRS4L2, USP30, RHOG,
RPS3A, N4BP1, PRMT5, CRBN, PIK3R5, YTHDF2, RNF144B, SLC35A3, CASP10, BPHL, PDGFB, NXN, INKA1, PHF1, NDUFS2, BOD1L1, CDC16, KCNH6, SLC17A9, TSPAN19, STX3, FANCD2, KCTD5, CENPU, RHOJ,
EAPP, RGN, RFFL, ADAT2, TNIP2, YIPF2, COX16, HSD11B2, ZNF473, IDH1, ACVR1C, LDHD, C1orf56, NEFM, VSX1, PLCB1, VWA8, GNAI2, SETD9, TMEM167B, LSM4, SMDT1, FAM234B, KMT2E, TASOR,
SSTR5, PALM2AKAP2, HEXIM1, DNTTIP2, SLC16A5, METTL13, LEMD2, GCLM, SNRPE, E2F3, TARS2, PPIL6, KIFC3, IL4I1, PIP5K1A, RARS1, TRIM47, MPZL1, RPS6, LCA5L, SLC8A2, SDC2, ZFP64, SLC45A4, CENPT,
METTL25, CRTC1, RACK1, DNAJC30, AOPEP, GNAS, PSMB9, HNRNPUL2, ZFP90, PSORS1C1, IER5, SYNDIG1L, LAP3, ZNF354A, TTI2, ZNF497, SLC35F2, CAP1, TAP2, RCL1, FAM114A2, KLF6, UCHL3, HYAL1, CLUL1,
USP9X, BORCS7, TMEM134, SNAP47, NMNAT1, MINDY2, KRT86, TSEN2, SOX5, IDH3B, SCGN, MIX23, WTAP, ABRAXAS1, AIFM2, SPPL2A, RPL41, KANK2, DOP1B, MRPL50, TRIM35, NME4, ALG1, CPLX2, BMF,
PNPLA8, FAM117B, TTC9C, SFXN5, PRMT1, CFAP99, APOA2, TUBB6, CIAO2B, H1-4, TPK1, PLBD2, NPW, ALDOA, LRIG1, PTK7, ATP6V1B1, SPIRE2, FAM227B, USP53, C5orf22, MLLT10, RANBP3, TMEM196, TTC21A,
KRT8, YARS1, PIP5K1B, C3orf52, NUP62, MSH3, MRPL39, HSP90B1, DISP3, BPNT2, PTK2, G6PC3, PRRT1B, STAU1, TMEM106B, PCSK1N, SECISBP2L, SLC35B1, AGXT, RAB37, WDR25, ACAT1, LTA4H, DUS1L, ZNF579,
HOMER1, ZNF268, BCAR3, SLC35H1, H2BC4, CACNB1, FNDC5, NEMF, PHF7, ZNF583, ZNF420, NDUFAF4, AP3B2, PACSIN3, KLF11, CCAR2, RPL27, NIPA1, IER2, DUSP28, PGLS, TFRC, PGBD5, RNF168, CENPW,
BOD1, FBXO38, SLC25A10, DCLRE1B, RLF, KCNIP2, SPHK1, ECI1, GLYCTK, WSCD2, ALDH1L1, NR4A1, MED31, ARLN, MEIS1, ATP6V1G2, SERPINB9, RALY, ZFR2, TARBP2, CHRNB1, TK1, MYH10, OSBPL7, DHX33,
METTL15, PSMD6, NXPH1, RRM2, SUB1, AKR1C1, DCP1A, HAAO, THAP10, TENT4A, ATP1B2, GPHRB, RBMXL1, DPP9, DRAP1, GALT, COX19, FYN, NEUROD4, RP9, TRPM3, FGD4, TTC13, MYO9B, VPS72,
SC5D, PDLIM1, CNTNAP2, CARD19, ARHGEF28, FLRT3, ZC3HC1, COA6, MAMDC2, ANG, CHMP1A, TRAPPC5, ODC1, ANKEF1, PLG, WDR36, TLE1, C15orf40, SYNJ1, C11orf52, CENPS-CORT, HNRNPAB, SEPTIN10, TEC, HSD17B11,
ZNF644, SLC25A36, ASB3, DDB1, GGT1, ZNF696, ANKRD40, CITED2, EIF3J, ZNF572, LBHD1, HSPA4, C2orf72, SUDS3, GABRA1, EIF1AD, DVL2, RALGAPA1, ST3GAL5, BCAP29, PYGL, COPS7A, POC1B, COPS6, SLC35F1,
DYNLRB2, KCTD18, JOSD2, FAM169A, FNIP1, DNAJA3, CES2, ARID1A, METTL9, COPB2, MGST3, EXD3, TTPAL, GABBR1, FOS, PC, DROSHA, CDC37L1, SLBP, USP27X, ZNF284, PCDHB2, TMEM208, LEPROT, DYNLT2,
SCRT1, CLDN14, PMM2, KRR1, ENTPD6, TXLNG, EIF4E2, GRIN1, ATP5MC2, BLVRA, IPPK, KRABD2, VSTM2A, AP3S2, CPSF1, CCDC126, FBN3, SDC4, ABCC11, ALG9, AKAIN1, ANKLE2, DNAI4, GOLGA7B, OTUD6B,
NABP2, GCM2, RPL24, HYOU1, CLIC4, NDUFA12, CLN8, ANKRD1, ANKRD13C, PARL, VPS13A, DCAF4, ICE1, SRP68, CARTPT, ZNF274, EDC4, ACSS3, MAD2L1BP, VPS25, HPCAL1, IGF2BP2, CHD1L, TMEM145, HMGN4,
UTP11, RFC4, HSPA8, ZNF175, ZNF598, ZNF436, MANEAL, MINDY1, KCNC2, IRS1, MND1, MAN2A1, UCP2, MLYCD, ONECUT1, G3BP2, FBXL4, RSL24D1, ZNF791, RAB7A, AKTIP, PTP4A2, GSX1, SETD2, PLEKHG5,
ATF7IP2, PPP1CB, KCNT1, PCLO, LAMTOR5, CLRN1, PCDH9, ELAVL3, NUDT7, SCP2, STEAP1, ADAMTSL4, NDUFC2, SAMD4B, TRIM33, TBC1D31, MRPL19, ANO10, FAM193B, THAP1, CFAP410, RBBP5, MRPL44, LOC102724560, PTPRS,
RETREG3, DNAJB11, TMEM175, ALDOC, P2RX6, BATF2, HMGXB3, TRAV2, SFT2D3, LRRC40, SOCS5, RTEL1, SYP, FBXL9P, SPRED2, ARSB, ASH2L, RAB43, FNDC3A, ACTL6B, ATG13, ABCF2, ACSL6, LRRC49, ASIC1,
C18orf21, PIGBOS1, CCDC85A, APOL2, GPBP1L1, NOP16, TYW3, SULF2, BIRC2, FADS1, MOSPD3, FSIP2, FGFR1, RBPJ, PSCA, BUD31, CPOX, ZNF605, SSR4, MFF, MVB12A, DAXX, SDCCAG8, PLEKHF2, KDM2A,
LAMP1, PPP1R3C, PITRM1, ZNF148, ADRM1, ITGB4, NPPB, ESPN, ZNF432, TIPARP, DDX19A, OSBPL10, BNIP3, GALK2, HRH3, SLC35B2, PPM1E, RASSF4, MRPL34, MTHFD1L, TGM4, CFAP68, SYMPK, FMO4, CHST14,
ARG1, GTF2H2C, VAMP4, NSL1, ZMYM4, SDAD1, NCBP2AS2, FDXACB1, GPS2, NFE2, YKT6, ARMCX5, RNASE11, ATF5, AKR1B1, POR, ATAD2B, RNF213, LSM14B, ELP1, CEP350, TACC3, RBM45, METTL2A, ELOVL6,
TMEM39A, ACSL3, RNASE4, PDSS1, IRF2BP1, CALB1, CDKN1A, SDHAF3, ZNF426, ADPRS, LYRM9, PDE4C, CCDC107, PHPT1, LHX3, GABRB3, UQCRC1, CDC73, POLR2I, RAG1, JUN, TOMM22, CALM3, UBE2V1, IL7,
DHTKD1, C16orf86, ELOVL2, RPF1, GLUD1, SERINC4, ST3GAL1, HID1, KCNC4, HIBCH, CDH24, TPRKB, GOLGA8A, NFAT5, SPOCD1, BANF1, ARHGAP40, TXNRD1, KCNC1, RNF215, FAN1, TUBA1B, RBBP6, CRADD, RAD1,
CDKL3, RAD54L, APPBP2, PKLR, UNC13A, HSF2, FLVCR2, ZNF709, ACOT7, ZNF468, FARP1, REEP3, CTSB, REV1, GFI1, TMEM178B, EEPD1, COMMD1, DNAI1, PTPN12, ART4, GATAD2A, ATP6V1C1, DPH1, ALKBH6,
PPP2R3B, TAF7, CA2, B9D2, TMEM91, DENND11, DAPK2, PDSS2, ZNF10, ZNF417, NFKBIZ, DDX25, MOB3A, SGO2, RNF185, HDAC2, STX8, H4C1, KRT18, CDC42EP2, PGAP2, NOXA1, IDH3G, SLC44A1, MAB21L3,
ERN1, RASL10B, NR6A1, DNPEP, NAA80, SEC13, CIRBP, ANKAR, ERCC5, LIME1, PHYH, GSK3B, BCL2L1, HSF4, APLP2, PIK3R1, GPRIN1, CLN5, BRSK2, TTC19, ALAD, CBS, CRYGC, HM13, CRLS1,
FRS3, SRSF11, DHX8, BBS1, SEPTIN8, SSU72, UBL5, CDIP1, CPNE4, DET1, MCM3, KLHL21, MNAT1, LMCD1, STUM, PDHB, PACSIN2, MKKS, C1QTNF6, GALNT12, YIF1A, STK11IP, KANSL2, RASGRF1, CES3,
PRKAB2, COMMD9, DHX32, WASHC2A, ASB6, ZNF234, HELZ, CASP2, TRAK2, TBCB, RNF11, DIABLO, AAAS, DUSP18, CFAP61, CAMTA2, RALGDS, TRIB1, SMPD2, BIRC5, ATP6V1B2, BTF3L4, ACP3, TRAPPC10, MRPS23,
ATP5PB, DUSP11, AMER3, YJU2, OMG, DCLRE1A, CHD9, ZNF781, MUC6, AHCTF1, MRPL46, PRKDC, STMN3, COPB1, ATP5MG, SRARP, ZNF775, PLEKHA6, PLPP5, TMEM198, CUEDC2, PRPF6, CDC42, OXR1, CNDP2,
ORM1, CTNNB1, DTX4, CCN2, UNC45A, AP2S1, CST9, PLXDC1, MYBL2, RPRD1B, CABIN1, CCNT2, XPO6, ARFGAP1, SYT4, TMTC2, PCBP2, ABHD14B, ZNF165, SERINC5, SOX12, KBTBD4, CCDC25, SLIRP, TRIM50,
VARS1, TBC1D13, DNAJB9, NKIRAS2, RPGRIP1L, PIKFYVE, SNORC, AEBP2, ZNF189, JUNB, AP4B1, FAM135B, FZD5, CCT8, HTR1A, ZNF425, GSTCD, TMCC1, ZBTB20, COG1, SPG7, SOX7, RNF20, E2F1, ARHGAP24,
FGA, DUSP22, CHP1, TAB3, PYCR1, CLIC1, INPP1, ALPK2, RGS5, ZNF707, PLEKHM3, DOCK6, SVIP, KDM1A, ESF1, SMIM12, CFAP418, GET1, ENKD1, LDHA, MARCHF4, CBFB, TRIM67, OSCP1, EFL1,
AQR, PKP4, SOCS2, TOMM6, DCLRE1C, HGD, BSX, AURKA, GNAL, SIRT5, IL11RA, UTP3, NUDT13, RPL28, TRMT11, ARHGAP4, RBM48, DBI, DALRD3, ZMPSTE24, SP3, IGFBP1, AGO1, NSUN5, RILP,
TRMU, PER2, GPCPD1, RUSC2, BRCA2, NUP153, CREB1, KATNIP, NDEL1, ZNF484, RBBP9, PRRC2C, AAK1, TAMM41, FBXL17, KNL1, B4GALT4, BCL3, NEK9, EPHA3, ACTG1, OSBPL3, ENDOG, FKBP5, RAB3C,
OTUD7B, STK35, INPP4A, ZBTB38, RPTOR, PI4K2A, ARK2N, PHRF1, SMAD4, NET1, KLHDC3, PRLHR, VPS13D, RND3, PPM1G, TUBGCP3, DOP1A, UBE2E3, PSPH, GPR6, LASP1, ARFGAP3, EIF2B4, BICDL1, ZNF34,
CCDC106, HS3ST2, DDX41, PCCB, COLEC11, ZC3H12A, TMTC1, PRND, SLC38A6, ZCCHC4, FNDC3B, KLF13, TBCCD1, CWF19L2, PAOX, MRPS10, NRXN1, MYLIP, OGDHL, SIGIRR, CCDC88B, ARRDC2, TMEM14B, SIKE1, GDF9,
DMAP1, NELL2, COPS7B, HNRNPD, HIRA, IDI1, AP1M1, WWP2, NFE2L2, ITGA2B, RRM1, SEH1L, IL1B, CXXC1, GOLGA8B, ALDH3A2, UCN2, GPN2, GOT2, LPIN3, PCMTD2, SRGAP3, GOLGA2, TINAG, KAT6A,
USP40, PEX1, COPS8, MAP4K3, SEC24A, JADE1, RGS14, ANKRD24, FITM2, CDK18, RAB11FIP5, MYO6, ENPP3, TIMM29, SERPIND1, PARD6A, DCTN5, DPP3, GNG5, MAP3K4, MRPL28, MTLN, PAWR, CASP7, COQ5,
CEMP1, ISCA1, ACAP2, PDE12, PIGB, DPY19L4, MDK, MRPS31, WDR31, ALG10B, IYD, PBX1, BCL6, PINX1, MBTPS2, IFT38, UBE2A, POU2F1, DYNC1LI1, GLYR1, DAGLA, RAP1GAP, SNAPC4, DDX55, BCAR1,
ZNF827, ASAP2, ANO6, SEC16A, TMEM268, SIPA1L3, SLC33A1, ANAPC5, GOLIM4, PAN2, RTN4, MAP2K3, EDF1, MRRF, PABPN1, MRPL51, GIT1, PSD, PLPPR1, PRODH2, ZNF891, INTS14, CDKN2AIP, FAM107B, CCDC183,
SLC41A3, ZNF20, MC3R, CDH22, ASPH, HES4, TMCC2, SERPINA1, SEC22B, TIGD1, GPR39, ZNF688, NLRP12, PSTK, PFKFB1, SH3TC2, KCNQ2, DAB1, SMPD1, NDUFAF1, ZC3HAV1, ADNP, KLHDC10, YLPM1, CDHR2,
RAMP2, NEO1, HAX1, C5orf63, PRRC1, SNX1, CDK4, UBE2Q1, KIAA0753, ST6GALNAC6, PNPT1, ANO7, MTERF1, CD8A, ZNF367, RFX1, KIFC1, FAM187A, EML2, TREX1, SLC2A8, ZRANB3, DHX16, TTI1, ITPKA,
SLC36A1, SRFBP1, PSMD7, HNMT, LRP3, DIAPH1, MCU, LRRC23, THUMPD3, PLEKHA7, HNRNPUL2-BSCL2, TRAPPC6B, C12orf57, MPI, PARP2, VNN3P, MYO7A, KDM3B, KHNYN, ACYP2, ISM1, ARHGEF1, RER1, JRK, FGF18,
TMEM41B, PPA2, MAPK14, RPL23, EP300, BCL2L11, IL23A, RGS7, SETX, SGSM1, STK3, TMEM186, TMEM147, EXTL1, ABLIM2, RNF149, DISC1, NRSN2, ARMC5, TMX3, EIF4EBP2, GPRC5B, ZSCAN25, RARA, ZNF397,
ACAD9, VILL, TAF3, COX7A2, PNRC2, SYPL1, TMEM200A, ZNF783, NAV2, SLCO4C1, LRRC47, HCFC2, INO80B, MYO1A, APPL1, COPA, EPN1, LOXHD1, CPNE8, NCOA7, HLF, ZNF843, TOR2A, TNNT1, SLC27A5,
ZER1, KLHL20, STAT6, AMBP, DNTTIP1, CENPH, CELF3, GAPVD1, CLASP1, ZNRF1, TTC1, MID1IP1, PECR, ETV4, RAB39A, TMEM86B, BCKDK, SLF1, RBM17, PDIA5, SNX30, SUN2, MATK, OGT, C8orf82,
LYSMD1, GPX4, CEP15, KIAA0586, NUB1, DPY19L3, NCBP2, PPM1A, DCTPP1, SERPINA10, RNF169, MORN1, PRPF18, TCF7L2, ZNF398, NR2F6, MAPKBP1, HTT, RAB1A, USP45, EPB41L4B, RBM12B, TIGD3, HEY1, MUS81,
RHBDF1, ACAP3, RAB5IF, CCDC186, NT5DC4, GNPDA2, SAMD8, FMNL3, DEXI, TPD52L1, RPS16, BBOX1, ZNF350, UQCC4, EFCAB14, GINS3, BBOF1, STAT5B, TACO1, GJC3, HGSNAT, UCN, RABGEF1, SEM1, PFKFB4,
SLC7A6OS, RFC3, HERC3, SERPINA11, USPL1, NAA20, CDH23, TMPRSS6, NECAP2, UQCC3, MRPS15, IGFL4, NFKB2, MLH1, NMRAL1, CUEDC1, IPO13, ANKRD46, SLC22A11, UBOX5, BSN, LMAN1L, NDUFC2-KCTD14, RMI2, CNRIP1,
CPD, ERBB3, API5, ZBTB34, APBB2, DCAF11, TNRC6C, TMEM45B, FANCI, RBM18, SMG8, C11orf97, SPRYD4, NES, KRABD4, TRAF6, POLR2C, ZNF331, SLC25A13, NME2, CTNNBL1, GTF2B, RAB3IL1, LYZ, MDH1B,
CCNC, TEAD4, TIPRL, HEMK2, ENC1, RPS10, GSPT1, CCDC144NL, DCBLD2, LRRC1, COPS2, RPL11, DTWD1, TSEN54, BUD23, NDUFAF5, ZNF507, TPH2, ATP5MC3, SGTA, NEMP1, CRYZ, USP19, CARHSP1, FGF12,
NUF2, FASTKD2, TRMT61B, SYCE3, MRPL54, ZMAT5, ADAM28, KCTD2, TMEM214, CEACAM7, FIGN, CCZ1, MYBL1, BORCS7-ASMT, HAGH, NPRL3, ITIH1, PRSS27, BUB3, TASOR2, ACSF2, TUFT1, ATOSA, TMEM179, SYT14,
PSMF1, EPHB3, MRPS33, ABT1, OBSCN-AS1, VWA7, GUSB, MTERF4, ALKBH1, SLC25A30, PPP1R8, CSNK2A1, IRF1, PALB2, RNF207, B3GALNT2, PCID2, MED27, XTBD1, LMTK2, TSNAX, CIT, SDF4, SLC25A42, NAB2,
PHOSPHO1, MRPS28, HSP90AA1, CLK2, OSGIN1, MRPL38, GSTO1, TOB2, MFAP1, EMSY, CENPB, ZSWIM1, DOCK4, TRIM27, ERMARD, TOR1B, ALYREF, TMEM209, LIN54, ABCA3, MSANTD4, ATP5F1E, INTS12, IL34, DENND2B,
RNF14, KMT2C, DDO, ALB, POGLUT1, KDM1B, POLG, CRHR1, MSH5, WDR70, CYFIP1, COQ3, ATP6V0D1, TRAM1, RRBP1, NPM1, VDAC1, BABAM2, RMDN2, PPP1R21, ZBBX, FLT3LG, TMEM50A, EXOC3L1, RO60,
PPME1, MMS22L, C19orf25, VCPKMT, PFN2, GIPC1, ARHGEF12, SLC38A12, TCHP, TMEM44, ZNF320, SUN3, C16orf46, NOL7, ADAR, MBD4, RPH3A, PTPRN2, NUP107, HHATL, MRPL48, GTF2H4, FOXN2, PPIA, CFAP65,
GRK4, PARPBP, DMKN, BEND6, STARD9, SSUH2, SSBP1, FANCA, SEC23A, CBLN3, PLPP6, KPNA4, NCAPH, POLR3E, ATP2B4, METAP1, ZMAT2, TTC39C, MCL1, PRDM4, LHFPL5, TKT, NKAP, SUPT3H, SETD5,
C1QBP, C4BPB, HSD17B2, EEF1AKMT4, RIC8B, SLC15A4, CBFA2T2, KCTD6, RERGL, ADHFE1, PSMD12, LZIC, RIF1, HMGB1, FAM219A, ASB1, UBE3A, CSNK1D, ZNF277, PEBP1, PAXIP1, RREB1, PCDHGB1, IVD, SCRIB,
SNRPB, KDM8, SCAP, STXBP3, FPGS, LRP2BP, TTC4, CMTM8, COMMD6, DOC2A, CEP95, CETN3, BTBD10, LSM8, CEP120, CA10, SUV39H2, ACIN1, CEACAM1, TRPC7, MAIP1, ARHGAP32, TAF5, KLB, UBA52,
LRP4, ACAA1, NAA38, DUSP16, FASN, PGRMC2, TJP2, TDRD7, PPCDC, PUS3, MAPK8IP3, HNRNPA2B1, PSMC1, HROB, SLC12A2, AHSA2P, USF1, RRP15, NDOR1, ZFAND2B, TRAPPC3, SHANK2, OXA1L, ZNF491, ZNF385C,
SNRPD3, ZNF799, KIF16B, BAZ2A, MCAT, ADGRB3, SASH1, LACTB2, GTF3C3, HTR5A, ZNF248, ISL2, BCAS4, UBC, GRIN2A, NDUFS3, NUP54, PCSK1, SVOP, LZTFL1, SPEF2, GADD45B, CFAP69, RAB2B, CBLB,
NANS, SLK, EPOR, ATP6V1H, CITED4, ZNF3, C2CD4A, H3-3A, MAPRE2, ZNF765, LRRC75B, BROX, PIP4K2B, IZUMO4, IMPDH2, LEPR, SPMIP6, PITPNM1, ZHX1, ACOX2, CHCT1, TMEM59, HESX1, ZNF440, MGAT1,
VARS2, TMEM39B, TMEM97, KIF3B, STX10, PAXBP1, TMEM192, TM7SF2, HEXIM2, ACAD10, RPA3, MPLKIP, IQGAP2, LRRIQ1, FDFT1, ZNF354B, IGLV6-57, SMARCD2, SLC50A1, CAMK2D, P3H2, OLFM3, SUGCT, TRIM44, NUDT3,
ANXA5, IFT20, ERLEC1, YBEY, SNF8, MAK16, SF3B6, WFDC3, DHDDS, AKIRIN2, EXOC7, ZNF768, TRAF4, OTUD7A, TGFB1, MATCAP1, MCM8, SH3BGR, SOCS3, RTTN, PHACTR4, EFCAB13, PAAT, PPIL2, DUSP19,
CCT4, DDC, SMG7, GLOD4, TMEM123, USP32, COPS4, C1S, DLC1, GSTA4, ACTR3, SH3YL1, ZNF461, HERPUD2, TAFA2, PRR18, ARL4D, ATP6V1E1, C11orf68, TNFAIP1, JAML, MRPS18C, SPTBN4, INTS5, YPEL1,
MED12, GPHN, C1orf159, SMARCAL1, TLCD3B, OSMR, ARHGAP17, HAL, KLHL2, MRM3, ATAD5, RRAS, DEF6, PPP2R5A, RPS6KC1, RPL38, EEF1AKMT2, TMEM259, XXYLT1, THOC3, CTXN2, TMEM131L, UQCRC2, PPM1N, TNFRSF1A,
KCNB1, TAP1, CDK5R1, CDAN1, RBKS, SKIC2, NME1, MGAT2, NUP43, RPE, IFRD2, TRIM13, ICA1L, SDHAF2, FBXO32, NEU3, NUTF2, ZNF416, UQCC1, ANKHD1, PPP2R5C, VPS18, SH3GL1, EPS15, VWC2L,
GPR108, SOX13, ACSM2B, UQCR10, TBX15, DENND1B, CA8, ACY1, AGFG1, SLC25A12, CABP1, SH2D2A, MED17, ALDH3B1, EPC2, MED23, REXO2, LZTR1, UBE2M, SEC14L1, HPN, HINT3, EEF1A1, NEDD4, FABP1,
DPH2, TATDN3, PHYHIPL, SLC27A4, MRPL12, PCDH1, GORASP1, UBAC1, RNF130, RBM4B, JADE2, R3HCC1, ZBTB44, LYPLA2, DDX51, YAF2, CBX3, USF2, KCNS2, CDC23, ARRB2, EVL, MST1R, FBXL15, ZSCAN30,
TTC21B, SLC51B, UPF3A, CHPF, PDK1, TRDV3, IRF2, AIP, ID1, TTC3, SCAMP1, WDR77, SCARB1, ASPHD1, ZNF28, KCNJ6, CA5A, HSD17B4, MOGAT3, SOD2, ATP11B, TMBIM6, FRA10AC1, WBP1, ZSCAN22,
AKIRIN1, THEM4, PAK2, NUDT9, RPL37, HACE1, NOSIP, IGDCC4, WDSUB1, PAFAH2, JMJD4, GPR155, IRAK4, MARF1, GHR, UBR5, CYB5D1, CYREN, RNF19B, LSM11, ABRAXAS2, TFEB, CCDC69, CHST8, DNPH1,
VGF, INTS6, KLF7, ERCC1, BET1L, SLC4A2, CROT, ZBTB32, SNRNP27, NHLRC2, TBC1D16, EXD1, ZNF609, DAPK3, NAT9, TPST1, NOC4L, POLDIP3, SMARCD1, RCOR1, PLXNB1, NDUFAB1, PSMD9, PDXDC1, TFAM,
RPL27A, PLEC, MICU2, SMOX, SRGAP1, CAMKK2, KIF22, ASPSCR1, CHCHD6, TMEM169, DNAH14, PIGC, PKMYT1, TPRA1, METAP2, CENPF, ATP6V0A1, GORASP2, CYB5R4, AUP1, LRRC59, STAM2, ZNF394, LSM2, KHK,
PKD2, CDK11A, N4BP2L1, UBE2J1, DFFA, ADAM29, GTF3C6, EVA1B, ATP5MJ, EIF3D, ARL14EP, OS9, SCNM1, ZNF780B, GTF2A2, DDX1, RNF4, ZNF451, ZNF490, PSEN1, SCG2, HAUS8, NAPG, EFR3A, NOS3,
SLC14A2, PIK3R3, TSLIG3B, GNG4, PHB1, WDR45B, APOC3, CCDC159, ATP2A2, MITD1, NCBP3, HNRNPC, ASCC3, TBPL1, ZKSCAN8, DENND4B, CUL7, DGAT1, NLRC4, TNRC6B, IFT56, DGCR8, ATP6V1G2-DDX39B, VPS37D, ATG14,
JAK3, PRICKLE4, KGD4, SAR1A, SMAD6, ACAT2, ANKRD11, PDE6D, ZSWIM7, DCUN1D5, TGFA, ECPAS, GNE, SCAMP5, SLC9A1, CLCN6, GUCY1A2, RAD54B, DCUN1D4, AP5Z1, CPSF7, SLCO4A1, STAT3, RXFP3, EVI5,
PCDHB9, MAG, LSM10, MIS18BP1, FAAH, EXOSC6, SNX10, RAP1GDS1, NUCLEOLIN, SKOR1, HMGA1, GPR35, HMGN5, MED4, FGFR4, ISLR2, TAOK2, ZNF570, INO80C, CAPZA2, ZBTB35, PPM1H, CELF4, NOP53, SLC26A6,
TAOK1, KCNH4, MCM6, SIRT6, CUL9, DRG2, MCOLN1, RBM26, ZNF629, PDXK, PIGL, WDR37, PRKCH, TRIP4, INO80B-WBP1, RPS5, XYLB, ACER2, MARK4, GPR19, SEPTIN9, RIN1, KLLN, PBK, DTD2,
HYAL3, FBXL12, GLI1, VPS51, ST6GAL1, OPRM1, PPHLN1, FAH, RPL18A, NOTUM, PPEF1, AXIN2, ANGPTL8, MOSMO, UGT2A3, SNAI1, PGK1, SLAIN2, UGGT1, EXOSC9, CUL4A, FHIT, CCDC22, VPS13C, CHD8,
SYT5, SLC25A18, ORMDL1, ZNF256, SPR, ITGB5, MRPL15, MAP2, DNAAF11, EXOC2, MCRIP1, POLR1A, RANBP6, DNER, S100A10, SEC14L5, TAF1C, GID4, TGFBI, SF3B2, RPS7, PGP, PSMC4, PSMG4, TRIP10,
CDK5RAP1, NRL, TTC9B, RWDD2B, CHRNA4, CENPS, PUM2, NUP98, IL17B, MTSS2, NHSL1, METTL5, UBL7, KRTDAP, GRIA2, MTARC1, SF3A3, KCTD11, NOL4L, HTRA2, ZBTB41, SMIM19, LDLRAD4, POTEF, BMPR1A,
PIF1, GTF3C1, VAMP8, ZNF280D, TNPO1, APOA1, TMEM69, BAP1, KLC1, DNAJC1, ACBD4, SCAPER, MIA3, TBCD, LRAT, EIF2B5, ZNF212, SRSF5, IL9, MAN2A2, MRPS2, CATSPERD, COX7C, OXNAD1, RPS10-NUDT3,
ZNF581, TMC7, EXOC3L4, MTTP, CATIP, CLDN6, CLK3, GRM1, NUBP1, TGIF1, RBM28, TPRN, ECSIT, SMPD3, NOL8, MAST4, HJV, PLSCR1, SAAL1, MAPK8IP1, EWSR1, TCEA1, SWI5, VRK3, HDAC4,
URI1, CCDC102B, CFAP206, SOWAHC, STMP1, SRP9, SCN2A, CCDC13, CEBPG, HEMK1, CNPY2, LTBP4, CDR2, SEZ6, PRKAG1, DHRS13, DLX6, PTPN18, CES5A, ZNF26, CCR10, CARMIL2, RIC8A, PDCD6, RPL36AL,
UBE2N, BCAS1, NKAIN1, CCND1, NUTM1, SSR1, ADAM15, UBE2Z, LRP11, MCM3AP, UBXN2A, ANTKMT, UGP2, CAPRIN2, AMBRA1, CELF6, MECR, METTL18, SCAF1, DDX5, VPS36, TFPI, ZNF224, ARHGAP12, TBC1D19,
POC1B-GALNT4, KCNK12, DESI2, MFNG, SAR1B, CAPNS1, MED12L, ZNF787, PFDN5, ALKBH3, SCAND1, NRP1, RNH1, CASTOR3P, ERVK3-1, PCLAF, LSAMP, BNIP1, RAF1, UGT2B10, TPMT, PTEN, USP35, MCRIP2, TRMT10C,
RABL3, CTIF, GPRC5C, TRIM52, TMEM120A, SCG3, KLF16, PAIP2, OMA1, HARBI1, FBXO46, KARS1, CTDSP2, TRIM36, ACCS, GTF2E2, NSG2, MGAT5, ARHGAP21, SCGB2A2, SH3D19, MASTL, CYP4F12, DNAJB2, LTO1,
DNLZ, PFDN4, SHLD2, SMIM13, GCNT2, SLC39A3, ABCB10, AP1B1, CENPP, TNS2, TMEM203, TREML1, ABHD12, UGT2B7, DOT1L, ARID5B, SFI1, FRRS1, GAK, MPC1, VPS33A, VTN, ZNF555, APOLD1, COA3,
ZNRF3, ID2, AP3M2, MATCAP2, ZHX1-C8orf76, ARMH3, HOXD1, WARS2, TIGD6, GCH1, DLST, ZFHX3, GCC2, IL6ST, VSIG10L, KCNAB2, NUP37, ESYT2, ZFYVE28, ZNF554, HDAC5, PRTG, GSR, POLR2J, TERF2IP,
BET1, NR2E1, VIP, ZNF697, U2SURP, BDNF, LAMTOR3, S100A11, CHFR, AARS2, ACSM1, BRF2, WDR11, MFAP3, TRIOBP, SLC17A2, ALG3, CTNNA2, SALL1, LARP1, MIA2, CDIPT, FAM13B, PLA2G4D, TFR2,
PURA, PTK2B, MED1, CAMK2B, STIM2, DNAJB1, TRIM28, HELQ, FBXO25, FCGRT, CACNG2, FCHSD1, POLA2, C2CD5, SLC25A35, ERMP1, CASKIN2, ADAT1, SYNRG, PRMT2IP, IFNGR1, FAM47E, CMTR2, TRMO, KIAA0825,
TFIP11, CCDC150, TSFM, CNTD1, AIDA, RAB14, PPFIA3, OSBP2, HNRNPH3, TTLL12, PLGRKT, SACK1D, E2F4, ZNF600, EIF3G, TBX3, COASY, NIBAN3, SRRM3, PLOD1, CIAPIN1, TRIM69, RFC1, SLC39A8, VIPR1,
TIMM23B, ARF6, GREB1, XKR9, GLRA2, NOP14, ROR1, CLPB, BRAP, GTF2E1, RNF2, E2F6, ECE2, EPS8, LRP12, GPI, TMEM41A, PTCD1, NUDT5, RBFOX2, ATF7IP, SAYSD1, TAF1B, MARCHF9, RNF43,
PIK3IP1, PARP12, MIEN1, OLFM1, NBAS, CCL20, DNAAF19, CDK11B, HSPD1, LRRC8C, ATG4B, ZNF221, DRD3, CALM1, HPS4, TTC5, MYO1C, SLC16A3, MACROD1, EEF2K, FAM3A, TRMT6, FAM228B, CHGB, TOP3B,
AGK, SLC39A11, ADAP2, CYP2E1, C12orf76, PPRC1, CATSPERG, SEC23IP, NELFE, RBP4, TYSND1, EPHB4, STOM, ILF3, NCSTN, CHIC2, NUP42, HEBP2, CRK, SEMA3B, PHACTR2, FBXO5, TMED3, ZNF584, SNTG1,
GAD1, ZNF596, PRMT7, LRRC20, RCAN1, COL1A1, SLC25A25, CSTPP1, RPS18, MAP2K2, INO80E, YME1L1, ZKSCAN2, COPS9, PTPRN, CHST13, PEX3, SOX9, ZNF649, CEP170, ANAPC15, RPS26, UQCRQ, C1orf52, CSTF1,
FIRRM, CYP27B1, COL16A1, EIPR1, BSG, POLR3D, SMARCC2, RPL10A, PPP4R3B, SPSB2, RTBDN, CTNNA1, SLC7A11, RPF2, THAP5, CELSR3, PLA2G4C, NHLRC1, SCD, MTARC2, MAST1, LDAH, CNBD2, PIPOX, CCNT1,
ISG15, CCDC174, CES1, CCDC57, CADPS, C6orf89, HTR4, SPOUT1, SOS1, BRMS1, CNNM4, COMMD2, GBA1, L3MBTL1, ARV1, ZNF501, RBM15, EXOSC3, PARM1, ZNF589, SLC5A9, KANSL3, CSNK1A1, TMEM181, SYN1,
TACC1, TUT1, ZNF286B, F7, VIL1, HSPE1, SAXO5, TBL1X, ACSS2, MINK1, GRSF1, RBSN, PCK1, CWC25, PIERCE1, GTF2A1, IL5, MC5R, TYW5, FOXO6, NOP10, VTA1, RANBP2, C2orf76, RABGAP1L,
BRME1, SMC3, MRPL40, TOPBP1, SLC9A5, QTRT1, DHX40, AADAT, PPARD, PCF11, SCAND3, NFKBIA, MTOR, RBM23, RPL31, CCDC59, IQSEC1, SLC12A1, PRKCE, HIC1, MCMBP, ZDHHC1, DTD1, MTHFR, COMMD4,
RPS8
